Organism: Homo sapiens
Source: Enrichr library Enrichr Users Contributed Lists 2020
Set type: gene lists contributed by users
Resource: https://maayanlab.cloud/Enrichr

Down-regulated or lower (20):
USP18, IFIT1B, ISG15, RSAD2, MX2, IFI44L, IFI44, DDX60, FJX1, IFI35, SP110, XAF1, DTX3L, USP41P, IFIT3, PNPT1, EPSTI1, SAMD9L, MX1, IFIT1

Gene set: SOFOSBUVIR-DOWN TAZAROTENE
